Organism: Homo sapiens
Source: Enrichr library ARCHS4 TFs Coexp
Set type: genes whose expression correlates most with the named gene across public RNA-seq samples
Resource: http://amp.pharm.mssm.edu/archs4

Genes (299):
ABHD12B AC004987.9 AC005077.14 AC018638.1 AC022153.1 AC109829.1 AC130709.1 ACR ACTL7A ACTRT2 ACTRT3 ADAM6 ADCY10 AGAP13P AKAP3 AKAP4 AKNAD1 AL121578.7 ALMS1 ANKRD30BP3 ARB2BP BOD1L2 BPIFA3 C10orf120 C11orf42
C16orf78 C1orf94 C20orf141 C20orf173 C21orf140 C2orf78 CABS1 CALR3 CAPZA3 CATSPERZ CBY2 CCDC188 CCDC196 CCDC54 CCDC63 CCDC9 CCL3P1 CDK11A CDX4 CEP152 CEP295 CETN1 CIMAP1D CITED1 CLEC4M
CLK2P1 CPAP CRIPTO CST13P CT47A12 CTA-246H3.8 CTAGE4 CTAGE6 CTAGE9 CTB-134H23.2 CTC-273B12.7 CTD-2008P7.6 CTD-2311M21.2 DCAF1 DKK4 DNAJB8 DRICH1 DSG4 DSPP DUSP21 DUX4 DUX4L26 DUX4L7 EFCAB8 EIF4BP8
ELOA2 ELOA3BP ELOA3DP ENAM ERICH2 FAM153A FAM153B FAM186A FAM187B FAM238B FAM90A1 FAM90A12 FAM90A23 FAM90A24 FAM90A4P FBXO39 FNDC8 FSCN1P1 GAL GARIN1B GARIN2 GARIN3 GARIN4 GARIN5B GARIN6
GDF3 GET1P1 GGN GIGYF2 GJD2 GOLGA2P6 GOLGA6B GOLGA6C GOLGA6D GOLGA6L10 GOLGA6L22 GOLGA6L3P GOLGA6L7 GOLGA8DP GOLGA8EP GOLGA8F GOLGA8G GOLGA8H GOLGA8O GOLGA8Q GTF2IP12 GTF2IP20 GTSF1L H1-7 H1-9P
H2AC1 HDGFL1 HIGD2B HLA-F HOMER2P1 HOMER2P2 HRNR HSFY1 HSFY1P1 HSFY2 HSPA1L IFITM1 KCTD14 KIF2B LINC01347 LOXHD1 LRRC37A11P LRRC37A17P LRRC37A3 LRRC37A6P LRRC74A LRTM3 MAGEB3 MARCHF10 MEPE
MROH2B MROH5 MS4A6E MTPAP MTRNR2L11 NANOG NEFHP1 NMNAT1P3 NUTM2HP ODF1 OR4F3 OXCT2P1 PCSK4 PHF7 PLAC9 PLCZ1 PLSCR2 PPM1K PPP1R14A PPP1R2C PRM2 PRNT PRSS37 PRSS58 RAD21L1
REXO1L6P REXO1L8P RFPL2 RGPD1 RGPD3 RGPD4 RGPD8 RIPPLY1 RNF133 RNF148 RNF151 RNF17 RP1-172N19.1 RP11-104H15.12 RP11-114H24.2 RP11-1379J22.7 RP11-160C18.2 RP11-235D19.4 RP11-240B13.2 RP11-24M17.5 RP11-266L9.3 RP11-274B21.2 RP11-291L22.9 RP11-294C11.11 RP11-384K6.6
RP11-403F21.4 RP11-457D20.2 RP11-483E23.2 RP11-486O13.5 RP11-493L12.6 RP11-526D8.7 RP11-527L4.9 RP11-566K19.5 RP11-613H2.1 RP11-632K20.6 RP11-666O2.5 RP11-758I14.3 RP11-798K23.3 RP11-823P9.3 RP11-848G14.5 RP11-91K8.4 RP11-974F13.5 RP11-98J23.1 RP13-254B10.1 RP5-860F19.8 RPL39L SEPTIN4 SLC7A3 SOX30 SPANXD
SPANXN2 SPATA16 SPATA22 SPATA3 SPATA31A1 SPATA31A3 SPATA31A5 SPATA31A6 SPATA31C1 SPATA31C2 SPATA31D1 SPATA31D3 SPATA31D4 SPATA31D5P SPATA31E1 SPATA31F1 SPATA31F2P SPATA31H1 SPATA8 SPATC1 SPDYE18 SPEM1 SPEM2 SPPL2C SPZ1
SRRM5 SUMO1P1 TAS2R1 TBATA TBC1D26 TBC1D28 TBC1D3 TBC1D3B TBC1D3F TBC1D3G TBC1D3I TBC1D3P1 TBC1D3P2 TCEAL8 TCP11 TDRD15 TEKT5 TEX44 TEX55 TMCO5B TMEM191C TMEM31 TMPRSS4 TNP2 TP53TG3
TPD52L3 TRIM42 TRMT5 TSKS TSPAN16 TSSK1B TTLL8 TUBA3C TXNDC2 U51561.1 UBL4B UBQLN3 UBQLNL USP17L11 USP17L2 USP17L20 USP17L22 USP17L6P WDR64 WDR87 YBX2 ZDHHC19 ZIM2 ZSWIM9

Set: TBX22 human tf ARCHS4 coexpression
